HDAC1
Homo sapiens, Harmonizome dataset Pathway Commons Protein-Protein Interactions

histone deacetylase 1. Histone acetylation and deacetylation, catalyzed by multisubunit complexes, play a key role in the regulation of eukaryotic gene expression. The protein encoded by this gene belongs to the histone deacetylase/acuc/apha family and is a component of the histone deacetylase complex. It also interacts with retinoblastoma tumor-suppressor protein and this complex is a key element in the control of cell proliferation and differentiation. Together with metastasis-associated protein-2, it deacetylates p53 and modulates its effect on cell growth and apoptosis. [provided by RefSeq, Jul 2008] (NCBI Entrez Gene Database, 3065)

Link: http://www.ncbi.nlm.nih.gov/gene/3065
Set type: interacting protein
Association: protein-protein associations from low-throughput or high-throughput protein-protein interaction data
Measurement: association by data aggregation

Genes (1870):
AAK1, AARS1, AASS, ABCB7, ABCF1, ABCF3, ACACA, ACADM, ACIN1, ACLY, ACOT13, ACOT8, ACOX1, ACTA1, ACTB, ACTBL2, ACTC1, ACTL6A, ACTN1, ACTN4, ACTR1A, ACTR2, ACTR3, ADD1, ADH5,
ADNP, AFDN, AFG2A, AFG2B, AGRN, AHNAK, AIFM1, AIMP1, AIMP2, AIRE, AKAP8, AKAP8L, AKR1C1, ALB, ALDH18A1, ALDH1B1, ALDH3A2, ALDOA, ALKBH7, ALYREF, ANAPC1, ANAPC2, ANAPC7, ANLN, ANP32B,
ANXA1, ANXA11, ANXA2, ANXA5, ANXA7, AP1B1, AP2A1, AP2A2, AP2B1, AP2M1, AP3B1, APBB1, APBB1IP, APEX1, API5, APOB, APOBEC3C, APPL1, AQR, AR, ARAP1, ARCN1, ARF4, ARF5, ARF6,
ARFGEF2, ARFIP1, ARG1, ARGLU1, ARHGAP35, ARHGEF1, ARHGEF2, ARID1A, ARID2, ARID4A, ARID4B, ARID5B, ARL1, ARL2, ARPC3, ARPC4, ARSB, ASH2L, ASS1, ATAD3A, ATF2, ATF3, ATM, ATP1A1, ATP2A2,
ATP5F1A, ATP5F1B, ATP5F1C, ATP5MF, ATP6V1B2, ATP9A, ATR, ATRX, AURKA, AURKB, AZI2, BABAM1, BACH1, BAG2, BAG6, BAHD1, BANF1, BANP, BAZ1A, BAZ2A, BBX, BCAP31, BCAS2, BCL11A, BCL11B,
BCL3, BCL6, BCL6B, BCL7C, BCLAF1, BCOR, BCR, BEND3, BHLHE40, BHLHE41, BID, BLM, BMI1, BMP2K, BMS1, BMX, BNIP3, BRCA1, BRCA2, BRCC3, BRD2, BRD4, BRD7, BRD8, BRI3BP,
BRIX1, BRMS1, BRMS1L, BROX, BTAF1, BUB1, BUB1B, BUB3, BZW1, BZW2, C1QBP, C8orf33, CABIN1, CACYBP, CAD, CALCOCO2, CAMK2D, CAMK2G, CAMKK2, CAND1, CAP1, CAPG, CAPRIN1, CAPZA1, CAPZB,
CARD10, CAT, CBFA2T3, CBX1, CBX3, CBX5, CBX8, CCDC6, CCN1, CCN5, CCNB1, CCND1, CCND2, CCND3, CCNT1, CCT2, CCT3, CCT4, CCT5, CCT6A, CCT7, CCT8, CD8A, CDC16, CDC20,
CDC23, CDC27, CDC5L, CDC73, CDH1, CDK1, CDK12, CDK2AP1, CDK2AP2, CDK3, CDK4, CDK5R1, CDK6, CDK9, CDKN1A, CDKN2A, CDKN2AIP, CDYL, CEBPA, CEBPB, CEBPD, CELF2, CEP43, CEPT1, CFL1,
CHD1, CHD1L, CHD2, CHD3, CHD4, CHD7, CHD8, CHEK1, CHERP, CHFR, CHLSN, CHRAC1, CHTF18, CIITA, CIRSR, CKAP4, CKAP5, CLASP1, CLIC2, CLIC5, CLINT1, CLNS1A, CLOCK, CLP1, CLTB,
CLTC, CNN2, CNOT1, CNOT10, CNOT12, CNOT3, CNTN2, COL8A1, COMT, COPA, COPB1, COPB2, COPE, COPG1, COPG2, COPS3, COPS5, COPS6, CORO1B, CORO1C, CPNE1, CPNE3, CPSF1, CPSF2, CPSF3,
CPSF4, CPSF6, CPSF7, CREB1, CREBBP, CREM, CRYAB, CS, CSE1L, CSK, CSNK2A1, CSNK2A2, CSNK2B, CSTF3, CTBP1, CTBP2, CTCF, CTNNA1, CTNNB1, CTNND1, CTTN, CUL1, CWC15, DAB2, DACH1,
DACT1, DARS1, DAXX, DBN1, DCAF1, DCD, DCTN1, DCTN2, DDB1, DDB2, DDIT3, DDR1, DDX1, DDX17, DDX18, DDX19A, DDX19B, DDX20, DDX21, DDX23, DDX27, DDX39A, DDX39B, DDX3X, DDX3Y,
DDX41, DDX42, DDX46, DDX47, DDX5, DDX50, DDX52, DDX54, DDX6, DECR1, DEK, DELEC1, DEPDC7, DGCR8, DHX15, DHX30, DHX8, DHX9, DIAPH1, DIAPH3, DIDO1, DIMT1, DKC1, DLAT, DLD,
DLST, DMAP1, DNAH2, DNAJA1, DNAJA2, DNAJA3, DNAJB1, DNAJB11, DNAJB6, DNAJC10, DNAJC13, DNM1L, DNM2, DNMT1, DNMT3A, DNMT3B, DNMT3L, DNTTIP1, DOCK1, DOCK2, DOCK5, DOCK8, DPF2, DPM1, DRG1,
DROSHA, DSC1, DSG1, DSP, DST, DTYMK, DYNC1H1, DYNC1I2, DYNC1LI1, DYNC1LI2, DYNLL1, DZIP3, E2F1, E2F3, E2F4, E2F5, E2F6, E4F1, EBNA1BP2, ECPAS, ECT2, EDC4, EEA1, EED, EEF1A1,
EEF1A1P5, EEF1A2, EEF1B2, EEF1D, EEF1G, EEF2, EEFSEC, EFCAB6, EFTUD2, EGFR, EHD1, EHD4, EHMT1, EHMT2, EID2, EID2B, EID3, EIF2B4, EIF2D, EIF2S1, EIF2S2, EIF2S3, EIF3A, EIF3B, EIF3C,
EIF3E, EIF3F, EIF3G, EIF3H, EIF3I, EIF3K, EIF3L, EIF4A1, EIF4A2, EIF4A3, EIF4ENIF1, EIF4G1, EIF4G2, EIF4G3, EIF4H, EIF5, EIF5B, ELAVL1, ELF2, ELK1, ELP1, EMD, EMG1, EMSY, ENAH,
ENO1, EP300, EP400, EPB41, EPB41L3, EPB41L5, EPN1, EPPK1, EPRS1, EPS15, EPS8L2, ERAL1, ERCC1, ERCC3, ERCC6L, ERG, ERLIN2, ESCO1, ESCO2, ESD, ESR1, ESRRA, ESYT1, ESYT2, ETF1,
ETFA, ETHE1, ETV6, EWSR1, EXOC1, EXOC2, EXOC3, EXOC4, EXOC5, EXOC7, EXOSC10, EXOSC2, EXOSC3, EXOSC6, EZH2, FAF1, FANCD2, FANCI, FARSB, FASN, FAU, FBL, FBXW7, FBXW8, FDFT1,
FEN1, FER, FERMT1, FERMT3, FEZF2, FHOD1, FIP1L1, FKBP3, FLG2, FLNA, FLNB, FLOT1, FLOT2, FMR1, FN1, FOSL1, FOXG1, FOXP3, FSCN1, FTSJ3, FUBP1, FUS, FYTTD1, G3BP1, G3BP2,
G6PD, GABPA, GAK, GALE, GANAB, GAPDH, GAR1, GART, GATA1, GATA2, GATAD1, GATAD2A, GATAD2B, GCDH, GCM1, GCN1, GDI2, GEMIN4, GEMIN5, GEMIN6, GFI1, GLI1, GLI2, GLI3, GLRX3,
GLUD1, GLYR1, GMNN, GMPS, GNA14, GNAI3, GNAS, GNB1, GNB2, GNB3, GNB4, GNL2, GNL3, GOLGA2, GOLGB1, GPRC5A, GPS2, GRIP1, GRWD1, GSDME, GSE1, GSK3A, GSK3B, GSN, GSPT1,
GSTK1, GSTO1, GTF2I, GTF3C1, GTF3C2, GTF3C3, GTF3C4, GTF3C5, GTPBP1, GTPBP4, GULP1, H1-1, H1-10, H1-2, H1-3, H1-4, H1-5, H2AB1, H2AC1, H2AC12, H2AC13, H2AC14, H2AC19, H2AC20, H2AC21,
H2AC25, H2AC4, H2AC6, H2AC7, H2AX, H2AZ1, H2AZ2, H2BC1, H2BC11, H2BC12, H2BC12L, H2BC13, H2BC14, H2BC15, H2BC17, H2BC18, H2BC21, H2BC26, H2BC3, H2BC5, H2BC7, H2BC9, H3-3A, H3-4, H3C15,
H3C2, H4C6, HACD3, HACL2, HADHA, HADHB, HASPIN, HAUS2, HAUS7, HBP1, HBS1L, HCFC1, HDAC2, HDAC3, HDAC4, HDAC5, HDAC6, HDAC7, HDAC9, HDGF, HDIP1, HDLBP, HEBP1, HELLS, HES1,
HEXIM1, HEY2, HIC1, HIC2, HIF1A, HIF1AN, HIGD1A, HINFP, HIP1R, HIRA, HLTF, HLX, HMG20A, HMG20B, HMGA1, HMGB1, HMGB2, HMGB3, HNF1A, HNRNPA0, HNRNPA1, HNRNPA1L2, HNRNPA2B1, HNRNPA3, HNRNPAB,
HNRNPC, HNRNPD, HNRNPDL, HNRNPF, HNRNPH1, HNRNPH2, HNRNPK, HNRNPL, HNRNPM, HNRNPR, HNRNPU, HNRNPUL1, HNRNPUL2, HOXA11, HOXA9, HP1BP3, HPF1, HR, HRNR, HSD11B2, HSD17B4, HSF1, HSP90AA1, HSP90AB1, HSP90B1,
HSPA12A, HSPA1B, HSPA1L, HSPA4, HSPA5, HSPA6, HSPA8, HSPA9, HSPB1, HSPD1, HSPG2, HSPH1, HTATSF1, HUS1, HUWE1, IARS1, IDH2, IDH3A, IDH3B, IDH3G, IDI1, IDS, IFRD1, IGF2BP1, IGF2BP2,
IGF2BP3, IGF2R, IK, IKBKE, IKZF1, IKZF2, IKZF3, ILF2, ILF3, ILK, IMPDH2, ING1, ING2, INO80E, INSM1, INTS1, INTS10, INTS12, INTS13, INTS14, INTS15, INTS3, INTS6, INTS8, IPO13,
IPO4, IPO5, IPO7, IPO9, IQGAP1, IQGAP2, IQGAP3, IRAK1, IRF5, IRS4, ITGA4, ITGA5, ITGAV, ITGB1, ITGB4, ITPK1, JDP2, JUN, JUP, KANK2, KANSL1, KARS1, KAT2B, KAT5, KCTD11,
KDM1A, KDM4A, KDM4C, KDM5A, KDM5B, KDM5C, KHDRBS1, KIDINS220, KIF11, KIF21A, KIF27, KIF2A, KIF2C, KIF4A, KIFBP, KLB, KLF1, KLF11, KLF4, KLF5, KMT2A, KMT2D, KMT5A, KNL1, KPNA1,
KPNA2, KPNA3, KPNA4, KPNA6, KPNB1, KRT1, KRT10, KRT13, KRT14, KRT15, KRT16, KRT17, KRT18, KRT19, KRT2, KRT31, KRT5, KRT6A, KRT6B, KRT7, KRT73, KRT77, KRT8, KRT80, KRT9,
KTI12, KTN1, L3MBTL1, LACTB, LARP1, LARP4, LARP7, LARS1, LAS1L, LASP1, LCOR, LCP1, LDB1, LDHA, LDHB, LDLRAP1, LEF1, LENG9, LGALS1, LGALS3BP, LGALS7B, LIMS1, LMNA, LMO4, LMO7,
LONP1, LRBA, LRPPRC, LRRC1, LRRC40, LRRC47, LRRC59, LRWD1, LSM12, LUC7L2, LUC7L3, LUZP2, LYAR, LYL1, MACF1, MACROH2A1, MAD1L1, MAFK, MAGEA1, MAGEA6, MAGED2, MAGEE2, MAP2K2, MAP2K3, MAP2K4,
MAP2K7, MAP3K11, MAP4, MAP7, MAPK10, MAPK14, MAPK8, MAPK9, MAPKAP1, MAPKAPK2, MAPRE1, MARK1, MARK2, MARK3, MARK4, MARS1, MATR3, MAX, MBD1, MBD2, MBD3, MBD3L1, MBD3L2, MBD4, MBTPS1,
MCM2, MCM3, MCM6, MCM7, MDC1, MDH2, MDM2, MDN1, MECOM, MECP2, MED12, MED12L, MED16, MED4, MEF2A, MEF2C, MEF2D, MELK, MEN1, MET, METTL13, MGA, MIDEAS, MIER1, MIER2,
MIER3, MKI67, MKX, MLH1, MLKL, MMP16, MMS19, MNT, MOGS, MORF4L1, MORF4L2, MPP1, MPP2, MRE11, MRPL13, MRPS22, MRPS23, MRPS28, MRPS34, MRPS6, MRPS9, MRTO4, MSH2, MSH3, MSH6,
MSN, MT1G, MTA1, MTA2, MTA3, MTCL3, MTDH, MTREX, MVP, MXD1, MYBBP1A, MYC, MYCN, MYH10, MYH14, MYH9, MYL12B, MYL4, MYL6, MYL6B, MYO15B, MYO1B, MYO1C, MYO5C, MYO6,
MYO9A, MYO9B, MYOD1, MYT1, NAA15, NACA, NACC1, NACC2, NAP1L1, NAPA, NAPG, NARS1, NAT10, NAV3, NBN, NCAPD2, NCAPG, NCAPH, NCBP1, NCCRP1, NCOR1, NCOR2, NDC80, NDUFA2, NDUFA5,
NDUFA8, NDUFA9, NDUFS1, NDUFS2, NDUFS3, NDUFV2, NECAP2, NEK9, NELFB, NELFCD, NF1, NFATC1, NFATC2, NFIA, NFIC, NFIX, NFKB1, NFKB2, NFKBIA, NFYA, NFYB, NFYC, NGEF, NHP2, NIBAN2,
NIP7, NIPBL, NKX2-2, NKX2-5, NKX3-1, NKX3-2, NOLC1, NONO, NOP2, NOP56, NOP58, NOTCH1, NPM1, NQO2, NR0B2, NR1D2, NR2C1, NR2C2, NR2E1, NR2E3, NR2F1, NR2F2, NR2F6, NR3C1, NRG1,
NRIP1, NSD2, NSF, NSUN2, NSUN5, NUCLEOLIN, NUDC, NUDT21, NUF2, NUMA1, NUP107, NUP133, NUP153, NUP155, NUP205, NUP210, NUP214, NUP37, NUP54, NUP62, NUP93, NUP98, OAT, OGT, OLA1,
ORC2, ORC3, OVOL1, OXSR1, P4HA1, PA2G4, PAAF1, PABPC1, PABPC4, PABPN1, PADI4, PAFAH1B2, PAICS, PAK1, PAK4, PAPOLA, PARK7, PARP1, PARP2, PARP4, PARVA, PARVB, PAX3, PAXIP1, PBRM1,
PBX1, PCBP1, PCBP2, PCF11, PCGF6, PCNA, PCNT, PDAP1, PDCD10, PDCD5, PDCD6IP, PDHB, PDIA6, PDLIM5, PDLIM7, PDPK1, PELO, PELP1, PEX14, PFDN2, PFDN5, PFDN6, PFKL, PFKM, PFKP,
PGAM5, PGK1, PHB1, PHB2, PHF12, PHF14, PHF21A, PHGDH, PI4KA, PIAS3, PIAS4, PICALM, PIK3R1, PIK3R4, PIM1, PIMREG, PITX2, PKM, PKN1, PKN2, PKNOX1, PKP3, PLAGL1, PLEC, PLK1,
PLK4, PLOD3, PLRG1, PML, PNN, POF1B, POGZ, POLD1, POLD3, POLDIP3, POLE, POLE2, POLR1C, POLR2A, POLR2B, POLR2C, POLR2E, POLR3D, POLR3E, POLRMT, POP1, POU2F1, PPA1, PPARD, PPARG,
PPFIA1, PPID, PPM1D, PPP1CA, PPP1CC, PPP2CA, PPP2R1A, PPP2R1B, PPP2R2A, PPP2R5E, PPP4R3A, PPP6C, PPP6R3, PPT1, PRCC, PRDM1, PRDM16, PRDM4, PRDM5, PRDX1, PRDX2, PRDX3, PRDX6, PRKAA1, PRKAA2,
PRKAB1, PRKAB2, PRKACA, PRKAG1, PRKAG2, PRKCA, PRKCB, PRKCD, PRKDC, PRKG1, PRMT1, PRMT5, PRP4K, PRPF19, PRPF3, PRPF4, PRPF40A, PRPF6, PRPF8, PRPS2, PRRG4, PSIP1, PSMA1, PSMA2, PSMA3,
PSMA4, PSMA5, PSMA6, PSMA7, PSMB1, PSMB2, PSMB3, PSMB4, PSMB5, PSMC1, PSMC2, PSMC3, PSMC4, PSMC5, PSMC6, PSMD1, PSMD11, PSMD12, PSMD13, PSMD2, PSMD3, PSMD4, PSME4, PSMG1, PSMG2,
PSTPIP2, PTBP1, PTBP2, PTBP3, PTGES2, PTGES3, PTMA, PTPN14, PUF60, PUM1, PUM2, PURA, PWP1, PWP2, PWWP2A, QARS, QKI, RAB10, RAB11A, RAB11B, RAB18, RAB35, RAB5C, RAB7A, RABEP2,
RAC1, RACGAP1, RACK1, RAD18, RAD21, RAD50, RAD9A, RAE1, RAF1, RALA, RALY, RAN, RANBP2, RANGAP1, RAP1A, RAP1B, RAP2B, RARA, RARS1, RAVER1, RB1, RBBP4, RBBP5, RBBP7, RBL1,
RBL2, RBM10, RBM12, RBM14, RBM15, RBM17, RBM28, RBM39, RBM4, RBM45, RBM7, RBMX, RBP1, RBPJ, RCC1, RCC2, RCOR1, RCOR2, RCOR3, RDX, REL, RELA, RELB, REPIN1, RERE,
REST, RFC1, RFC2, RFC3, RFC4, RFC5, RFX1, RFX5, RICTOR, RIF1, RING1, RIOK1, RNF130, RNF17, RNF2, RNF32-DT, RNGTT, RNH1, ROCK2, RPA1, RPA2, RPL10, RPL10A, RPL11, RPL12,
RPL13, RPL13A, RPL14, RPL15, RPL17, RPL18, RPL18A, RPL19, RPL21, RPL22, RPL23, RPL23A, RPL24, RPL27, RPL27A, RPL28, RPL29, RPL3, RPL30, RPL31, RPL32, RPL34, RPL35, RPL35A, RPL36,
RPL36A, RPL36AL, RPL37A, RPL4, RPL5, RPL6, RPL7, RPL7A, RPL8, RPLP0, RPLP2, RPN1, RPN2, RPP30, RPS10, RPS11, RPS12, RPS13, RPS14, RPS15, RPS15A, RPS16, RPS18, RPS19, RPS2,
RPS20, RPS23, RPS24, RPS25, RPS26, RPS27, RPS28, RPS3, RPS3A, RPS4X, RPS5, RPS6, RPS6KA1, RPS6KA3, RPS6KA4, RPS6KA6, RPS6KB2, RPS7, RPS8, RPS9, RPSA, RRBP1, RREB1, RRP12, RRP1B,
RRP8, RSL1D1, RSU1, RTCB, RTRAF, RUNX1, RUNX1T1, RUNX2, RUNX3, RUVBL1, RUVBL2, RXRB, S100A7, S100A8, SACK1H, SALL1, SAMSN1, SAP130, SAP18, SAP30, SAP30L, SAR1A, SARS1, SART1, SATB1,
SATB2, SCAF8, SCRIB, SCYL2, SEC22B, SEC23A, SEC23B, SEC24C, SEC31B, SEC61A1, SEC61B, SEH1L, SENP1, SENP3, SEPTIN2, SEPTIN7, SEPTIN9, SERBP1, SERPINB12, SERPINB4, SERPINB5, SET, SETD1A, SETDB1, SETX,
SF1, SF3A1, SF3A2, SF3A3, SF3B1, SF3B2, SF3B3, SF3B4, SFI1, SFN, SFPQ, SHC1, SHOC2, SHROOM3, SIK2, SIK3, SIN3A, SIN3B, SINHCAF, SIPA1, SKI, SKIL, SKP1, SLC25A1, SLC25A11,
SLC25A12, SLC25A13, SLC25A3, SLC25A5, SLC3A2, SLIT2, SMAD1, SMAD2, SMAD3, SMAD4, SMAD5, SMAD7, SMAP2, SMARCA2, SMARCA4, SMARCA5, SMARCAD1, SMARCB1, SMARCC1, SMARCC2, SMARCD1, SMARCE1, SMC1A, SMC2, SMC3,
SMC4, SMCHD1, SMN2, SMURF1, SNAI1, SNAI2, SNAI3, SNAP23, SNAPC4, SND1, SNRNP200, SNRNP40, SNRNP70, SNRPA, SNRPA1, SNRPB, SNRPB2, SNRPD1, SNRPD2, SNRPD3, SNRPE, SNU13, SNUPN, SNW1, SNX12,
SNX2, SOX2, SOX6, SP1, SP3, SPEN, SPI1, SPR, SPTAN1, SPTBN1, SPTLC1, SQOR, SQSTM1, SREK1, SRI, SRP14, SRP19, SRP54, SRP68, SRP72, SRPK1, SRPK2, SRRM1, SRRM2, SRSF1,
SRSF11, SRSF2, SRSF3, SRSF4, SRSF5, SRSF6, SRSF7, SRSF9, SS18, SSB, SSBP1, SSBP2, SSBP3, SSR1, SSR4, SSRP1, SSUH2, SSX2, ST13, STAB1, STAG1, STAG2, STAT1, STAT2, STAT3,
STAT5A, STAU1, STIP1, STK10, STK24, STK3, STK33, STK4, STOM, STON2, STRN, STRN3, STX4, STXBP3, SUB1, SUCLG1, SUDS3, SUGT1, SUMO1, SUMO2, SUMO3, SUPT16H, SUPT5H, SUPV3L1, SURF4,
SUV39H1, SUZ12, SYK, SYMPK, SYNCRIP, TAB2, TADA2A, TAF12, TAF15, TAF1A, TAF1B, TAF1C, TAF1D, TAF5L, TAF6, TAF9, TAL1, TANC2, TANK, TAOK1, TARDBP, TARS1, TBK1, TBL1XR1, TBL2,
TBL3, TBP, TBX3, TCF12, TCF3, TCF7L1, TCF7L2, TCOF1, TCP1, TECR, TERF2, TERF2IP, TF, TFAM, TFAP4, TFCP2, TFCP2L1, TFDP1, TFRC, TGIF1, TGIF2, TGM2, THAP1, THAP11, THEM6,
THOC1, THOC2, THRAP3, THRB, THYN1, TIAL1, TK1, TKT, TLE1, TLE3, TLE5, TLN1, TLN2, TMEM54, TMOD3, TMPO, TNFAIP2, TNIK, TNK1, TNK2, TNPO1, TNRC18, TOP1, TOP2A, TOP2B,
TOPBP1, TOX4, TP53, TP53BP1, TP73, TPD52L1, TPM3, TPR, TPX2, TRAP1, TRERF1, TRIM21, TRIM24, TRIM27, TRIM28, TRIM33, TRIP12, TRIP13, TRMT1L, TRMT61A, TRRAP, TRUB1, TSC22D3, TSG101, TSR1,
TTC27, TTC9C, TTF2, TTK, TTLL12, TTN, TUBA1A, TUBA1B, TUBA1C, TUBA3E, TUBA4A, TUBB, TUBB1, TUBB3, TUBB4B, TUBB6, TUBG1, TUBGCP2, TUBGCP3, TUBGCP4, TUFM, TWF1, TWIST1, TXNDC5, TXNIP,
U2AF1, U2AF2, U2SURP, UBA5, UBA52, UBAP2L, UBASH3B, UBB, UBC, UBE2I, UBE2L3, UBE2M, UBE2N, UBE2Q1, UBE2S, UBE3C, UBL4A, UBN1, UBP1, UBR2, UBTF, UCHL5, UHRF1, UHRF2, ULK3,
UMPS, UNC45A, UPF1, UPF2, USF2, USO1, USP10, USP15, USP24, USP39, USP48, UTP3, UTRN, VAPA, VASP, VBP1, VCL, VHL, VIM, VPS13D, VPS26A, VPS28, VPS33A, VPS33B, VPS35,
VPS36, VPS51, VRK1, WAPL, WDR18, WDR33, WDR36, WDR5, WDR77, WIZ, WRNIP1, XPO1, XPO5, XPO6, XPOT, XRCC5, XRCC6, XRN1, XRN2, YBX1, YBX3, YEATS2, YEATS4, YES1, YLPM1,
YTHDC2, YTHDF2, YWHAB, YWHAE, YWHAG, YWHAH, YWHAQ, YWHAZ, YY1, ZBTB16, ZBTB2, ZBTB7A, ZBTB7B, ZBTB7C, ZC3HAV1, ZC3HC1, ZEB2, ZFP36, ZFPM2, ZGPAT, ZHX3, ZMYM2, ZMYM3, ZMYND11, ZMYND8,
ZNF121, ZNF148, ZNF217, ZNF281, ZNF326, ZNF335, ZNF395, ZNF462, ZNF512B, ZNF516, ZNF521, ZNF592, ZNF609, ZNF638, ZNF687, ZNF76, ZNF827, ZW10, ZYX, ZZZ3
